MAN1A1
Homo sapiens, miEAA, NPInter mature

microRNAs (76):
- hsa-miR-3173-3p
- hsa-miR-1197
- hsa-miR-607
- hsa-miR-548a-5p
- hsa-miR-105-3p
- hsa-miR-485-3p
- hsa-miR-548i
- hsa-miR-3120-3p
- hsa-miR-103a-2-5p
- hsa-miR-593-3p
- hsa-miR-548b-3p
- hsa-miR-491-3p
- hsa-miR-3118
- hsa-miR-1253
- hsa-miR-16-1-3p
- hsa-miR-1299
- hsa-miR-548h-5p
- hsa-miR-3138
- hsa-miR-548v
- hsa-miR-548j-5p
- hsa-miR-548w
- hsa-miR-590-3p
- hsa-miR-4329
- hsa-miR-323a-3p
- hsa-miR-548d-3p
- hsa-miR-181b-5p
- hsa-miR-3156-5p
- hsa-miR-107
- hsa-miR-181a-3p
- hsa-miR-496
- hsa-miR-576-3p
- hsa-miR-142-3p
- hsa-miR-183-3p
- hsa-miR-186-3p
- hsa-miR-633
- hsa-miR-3188
- hsa-miR-3183
- hsa-miR-548l
- hsa-miR-3170
- hsa-miR-219a-1-3p
- hsa-miR-4251
- hsa-miR-548k
- hsa-miR-2110
- hsa-miR-143-3p
- hsa-miR-93-3p
- hsa-miR-573
- hsa-miR-548n
- hsa-miR-4262
- hsa-miR-425-3p
- hsa-miR-539-5p
- hsa-miR-23b-3p
- hsa-miR-5590-3p
- hsa-miR-3174
- hsa-miR-551b-3p
- hsa-miR-511-5p
- hsa-miR-1283
- hsa-miR-32-3p
- hsa-miR-559
- hsa-miR-181d-5p
- hsa-miR-7-2-3p
- hsa-miR-466
- hsa-miR-3121-3p
- hsa-miR-1257
- hsa-miR-4328
- hsa-miR-4282
- hsa-miR-130a-3p
- hsa-miR-543
- hsa-miR-106a-3p
- hsa-miR-708-3p
- hsa-miR-3190-5p
- hsa-miR-628-3p
- hsa-miR-181c-3p
- hsa-miR-641
- hsa-miR-4275
- hsa-miR-23a-3p
- hsa-miR-548c-3p
